Relations of Homo sapiens CILP in MSigDB transcription factor motif sets, through Pathway Commons

CILP has its expression controlled by MAZ; REPIN1; ZBTB18.